OIP5 (Homo sapiens): relations recorded in curated interaction databases

OIP5 interacts with A1CF (IntAct/BioGRID) [PMID 32296183]; ABI2 (IntAct/BioGRID) [PMID 32296183]; ABI3 (IntAct/BioGRID) [PMID 32296183]; ABL2 (IntAct/BioGRID) [PMID 21988832]; AGXT (IntAct/BioGRID) [PMID 32296183]; APBB2 (IntAct) [PMID 32814053]; ATG16L1 (BioGRID) [PMID 33961781]; BBLN (IntAct/BioGRID) [PMID 26186194, 28514442]; BCAS2 (IntAct/BioGRID) [PMID 32296183]; BEX2 (IntAct/BioGRID) [PMID 32296183]; BFSP2 (IntAct/BioGRID) [PMID 32296183]; BLOC1S5 (IntAct/BioGRID) [PMID 32296183]; BMAL1 (IntAct/BioGRID) [PMID 27173435]; BRAF (BIND/IntAct/HPRD) [PMID 12620389]; BTF3 (BioGRID) [PMID 35271311]; BTRC (BioGRID) [PMID 24269809]; C1orf94 (IntAct/BioGRID) [PMID 25416956, 32296183]; C21orf91 (IntAct/BioGRID) [PMID 32296183]; C7orf57 (BioGRID) [PMID 32296183]; CAPZB (BioGRID) [PMID 35271311]; CASP10 (IntAct/BioGRID) [PMID 21988832]; CAV3 (IntAct/BioGRID) [PMID 28514442]; CAVIN1 (IntAct/BioGRID) [PMID 27173435]; CBY2 (IntAct/BioGRID) [PMID 32296183]; CCDC22 (IntAct/BioGRID) [PMID 32296183].
OIP5 interacts with CCDC24 (IntAct/BioGRID) [PMID 32296183]; CCDC50 (BioGRID) [PMID 33961781]; CCDC93 (IntAct/BioGRID) [PMID 27173435]; CCHCR1 (IntAct/BioGRID) [PMID 27173435, 32296183]; CDR2L (IntAct/BioGRID) [PMID 32296183]; CENPA (IntAct/BioGRID) [PMID 26942680, 28514442]; CEP170 (IntAct/BioGRID) [PMID 26186194, 28514442, 33961781]; CEP170P1 (IntAct/BioGRID) [PMID 25416956, 33961781]; CEP57 (IntAct/BioGRID) [PMID 32296183]; CERK (IntAct/BioGRID) [PMID 32296183]; CHCHD2 (IntAct/BioGRID) [PMID 32296183]; CIMIP1 (IntAct/BioGRID) [PMID 32296183]; CLOCK (IntAct/BioGRID) [PMID 27173435]; COX5B (IntAct/BioGRID) [PMID 32296183]; CRACR2A (IntAct/BioGRID) [PMID 32296183]; CTNNA3 (IntAct/BioGRID) [PMID 32296183]; CUEDC1 (IntAct/BioGRID) [PMID 26186194, 28514442, 33961781]; CUL1 (BioGRID) [PMID 24269809]; CUL3 (BioGRID) [PMID 24269809, 35563538]; CUL4B (BioGRID) [PMID 24269809]; CYTH3 (IntAct/BioGRID) [PMID 26186194, 28514442, 33961781]; DHX16 (BioGRID) [PMID 33961781]; DMRT3 (IntAct/BioGRID) [PMID 32296183]; DTNBP1 (IntAct/BioGRID) [PMID 32296183]; DTX2 (IntAct/BioGRID) [PMID 32296183].
OIP5 interacts with DUSP21 (IntAct/BioGRID) [PMID 32296183]; DZIP3 (IntAct/BioGRID) [PMID 27173435]; E2F4 (BIND) [PMID 11799066]; EFHC1 (IntAct/BioGRID) [PMID 32296183]; EIF4ENIF1 (IntAct/BioGRID) [PMID 25416956]; EIPR1 (IntAct/BioGRID) [PMID 27173435]; EPS8 (BioGRID) [PMID 33961781]; ESS2 (IntAct/BioGRID) [PMID 32296183]; EZH2 (IntAct/BioGRID) [PMID 26496610]; FAM161B (IntAct/BioGRID) [PMID 32296183]; FAM222B (IntAct/BioGRID) [PMID 32296183]; FGFR3 (IntAct) [PMID 32814053]; FOXJ1 (IntAct/BioGRID) [PMID 21988832]; FRA10AC1 (BioGRID) [PMID 33961781]; FSD2 (IntAct/BioGRID) [PMID 32296183]; G0S2 (BioGRID) [PMID 33961781]; GADD45GIP1 (IntAct/BioGRID) [PMID 32296183]; GCC1 (IntAct/BioGRID) [PMID 25416956]; GEM (IntAct/BioGRID) [PMID 32296183]; GIT2 (IntAct/BioGRID) [PMID 27173435]; GLIS2 (IntAct/BioGRID) [PMID 32296183]; GOLGA5 (IntAct/BioGRID) [PMID 27173435]; GPANK1 (IntAct/BioGRID) [PMID 32296183]; GPS2 (IntAct/BioGRID) [PMID 32296183]; GRIN2C (IntAct) [PMID 32814053].
OIP5 interacts with GRIPAP1 (IntAct/BioGRID) [PMID 27173435]; GRN (IntAct) [PMID 32814053]; GTF2E2 (IntAct/BioGRID) [PMID 28514442, 33961781]; H2BC21 (BioGRID) [PMID 35271311]; HAPLN2 (IntAct/BioGRID) [PMID 32296183]; HAUS6 (IntAct/BioGRID) [PMID 27173435]; HGS (IntAct/BioGRID) [PMID 32296183]; HJURP (BioGRID) [PMID 24519934, 26942680]; HMG20A (IntAct/BioGRID) [PMID 27173435]; HOXB5 (IntAct/BioGRID) [PMID 32296183]; HOXB9 (IntAct/BioGRID) [PMID 32296183]; HOXC8 (IntAct/BioGRID) [PMID 32296183]; HRAS (IntAct) [PMID 32814053]; HSF4 (IntAct/BioGRID) [PMID 32296183]; IL16 (IntAct/BioGRID) [PMID 32296183]; ING4 (BioGRID) [PMID 27270040]; ING5 (BioGRID) [PMID 27270040]; INSYN1 (BioGRID) [PMID 33961781]; JUN (IntAct/BioGRID) [PMID 27173435]; KANK2 (IntAct/BioGRID) [PMID 32296183]; KAT7 (BioGRID) [PMID 27270040]; KDM1A (IntAct/BioGRID) [PMID 23455924, 27173435]; KIF1B (IntAct) [PMID 32814053]; KIF9 (IntAct/BioGRID) [PMID 32296183]; KLF11 (IntAct) [PMID 32814053].
OIP5 interacts with KLHL38 (IntAct/BioGRID) [PMID 32296183]; KLHL42 (IntAct/BioGRID) [PMID 32296183]; KNSTRN (IntAct/BioGRID) [PMID 32296183]; KRT14 (IntAct/BioGRID) [PMID 32296183]; KRT15 (IntAct/BioGRID) [PMID 25416956, 31515488]; KRT27 (IntAct/BioGRID) [PMID 32296183]; KRT3 (IntAct/BioGRID) [PMID 32296183]; KRT35 (IntAct/BioGRID) [PMID 32296183]; KRT37 (IntAct/BioGRID) [PMID 32296183]; KRT40 (IntAct/BioGRID) [PMID 32296183]; KRT6B (IntAct/BioGRID) [PMID 32296183]; KRT75 (IntAct/BioGRID) [PMID 32296183]; KRT81 (IntAct/BioGRID) [PMID 32296183]; KRT83 (IntAct/BioGRID) [PMID 32296183]; KRT86 (IntAct/BioGRID) [PMID 32296183]; KRTAP13-2 (IntAct/BioGRID) [PMID 32296183]; KRTAP19-5 (IntAct/BioGRID) [PMID 32296183]; KRTAP19-6 (IntAct/BioGRID) [PMID 32296183]; LENG1 (IntAct/BioGRID) [PMID 32296183]; MAX (IntAct/BioGRID) [PMID 27173435]; MDC1 (IntAct/BioGRID) [PMID 29656893]; MECOM (BioGRID) [PMID 23858473]; MED29 (IntAct/BioGRID) [PMID 26186194, 28514442, 33961781]; MED4 (IntAct/BioGRID) [PMID 32296183]; MEIS2 (IntAct/BioGRID) [PMID 32296183].
OIP5 interacts with MGAT5B (BioGRID) [PMID 32296183]; MIF (BioGRID) [PMID 35271311]; MIIP (IntAct/BioGRID) [PMID 32296183]; MIS18A (IntAct/BioGRID) [PMID 17199038, 21516116, 25416956, 26186194, 26921242, 26942680 and 6 more]; MIS18BP1 (IntAct/BioGRID) [PMID 17199038, 26186194, 26942680, 27270040, 28059702, 28377371 and 2 more]; MISP (IntAct/BioGRID) [PMID 32296183]; MORN3 (IntAct/BioGRID) [PMID 32296183]; MYEF2 (IntAct/BioGRID) [PMID 32296183]; MYRIP (IntAct/BioGRID) [PMID 32296183]; NCAPH2 (IntAct/BioGRID) [PMID 28514442]; NCKAP5L (IntAct/BioGRID) [PMID 27173435]; NDUFAB1 (IntAct/BioGRID) [PMID 32296183]; NECAB2 (IntAct/BioGRID) [PMID 32296183]; NEFL (IntAct) [PMID 32814053]; NOS1AP (IntAct/BioGRID) [PMID 28514442, 33961781]; NUF2 (IntAct/BioGRID) [PMID 27173435]; NUP54 (IntAct/BioGRID) [PMID 32296183]; NUP58 (IntAct) [PMID 32814053]; NUP62 (IntAct/BioGRID) [PMID 25416956, 32296183]; P4HA3 (IntAct/BioGRID) [PMID 32296183]; PATZ1 (IntAct/BioGRID) [PMID 32296183]; PDZRN3 (IntAct/BioGRID) [PMID 26186194, 28514442, 33961781]; PEX19 (IntAct/BioGRID) [PMID 21988832]; PHETA1 (IntAct/BioGRID) [PMID 32296183]; PHF21A (IntAct/BioGRID) [PMID 27173435].
OIP5 interacts with PHLDB3 (IntAct/BioGRID) [PMID 27173435]; PIP (BioGRID) [PMID 33961781]; PITX2 (IntAct/BioGRID) [PMID 32296183]; PKN3 (IntAct/BioGRID) [PMID 27173435]; PLAGL2 (IntAct/BioGRID) [PMID 32296183]; PLK1 (BioGRID) [PMID 25659891]; POLR2J (IntAct/BioGRID) [PMID 32296183]; POU6F2 (IntAct/BioGRID) [PMID 32296183]; PRPS1 (IntAct) [PMID 32814053]; PRR35 (IntAct/BioGRID) [PMID 32296183]; PSMB1 (IntAct/BioGRID) [PMID 32296183]; PSMD9 (IntAct/BioGRID) [PMID 27173435]; QKI (BioGRID) [PMID 26186194, 33961781]; RAB26 (IntAct/BioGRID) [PMID 32296183]; RABGAP1L (IntAct/BioGRID) [PMID 27173435]; RABGEF1 (IntAct/BioGRID) [PMID 27173435, 32296183]; RAF1 (BIND/IntAct/BioGRID/HPRD) [PMID 12620389]; RARG (IntAct/BioGRID) [PMID 21988832]; RCOR1 (IntAct/BioGRID) [PMID 27173435]; RIBC1 (IntAct/BioGRID) [PMID 32296183]; RNF40 (IntAct/BioGRID) [PMID 26186194, 28514442, 33961781]; RPRD1A (IntAct/BioGRID) [PMID 27173435]; RUNX1T1 (IntAct/BioGRID) [PMID 32296183]; RUSC1 (IntAct/BioGRID) [PMID 32296183]; S100A2 (BioGRID) [PMID 33961781].
OIP5 interacts with S100A4 (BioGRID) [PMID 33961781]; S100Z (IntAct/BioGRID) [PMID 32296183]; SAMD7 (IntAct/BioGRID) [PMID 32296183]; SAXO1 (IntAct/BioGRID) [PMID 32296183]; SAXO4 (IntAct/BioGRID) [PMID 32296183]; SHISA6 (IntAct/BioGRID) [PMID 32296183]; SKIL (IntAct/BioGRID) [PMID 25416956]; SMARCE1 (IntAct/BioGRID) [PMID 32296183]; SNAP47 (BioGRID) [PMID 26186194]; SNRNP25 (IntAct/BioGRID) [PMID 32296183]; SNRPB (IntAct/BioGRID) [PMID 32296183]; SOHLH1 (IntAct/BioGRID) [PMID 32296183]; SORBS3 (IntAct/BioGRID) [PMID 32296183]; SPATA24 (IntAct/BioGRID) [PMID 32296183]; SPMIP4 (IntAct/BioGRID) [PMID 32296183]; STX1A (IntAct/BioGRID) [PMID 26186194, 28514442, 33961781]; SYCE1L (BioGRID) [PMID 32296183]; TACC3 (IntAct/BioGRID) [PMID 28514442, 33961781]; TEKT3 (IntAct/BioGRID) [PMID 32296183]; TEX12 (IntAct/BioGRID) [PMID 32296183]; TFAP2D (IntAct/BioGRID) [PMID 32296183]; TFIP11 (IntAct/BioGRID) [PMID 25416956, 32296183]; TFPT (IntAct/BioGRID) [PMID 27173435]; THAP11 (IntAct/BioGRID) [PMID 27173435]; TIMM8A (IntAct/BioGRID) [PMID 32296183].
OIP5 interacts with TLX3 (IntAct/BioGRID) [PMID 32296183]; TMPO (BioGRID) [PMID 17284516]; TPM3 (IntAct/BioGRID) [PMID 25416956, 25910212, 31515488, 32296183]; TPRX1 (IntAct/BioGRID) [PMID 32296183]; TRAF7 (IntAct/BioGRID) [PMID 26186194, 28514442, 33961781]; TRIB3 (IntAct/BioGRID) [PMID 32296183]; TRIM52 (BioGRID) [PMID 33961781]; TRIM73 (BioGRID) [PMID 32296183]; TRIM74 (IntAct) [PMID 32296183]; TRIP6 (IntAct/BioGRID) [PMID 25416956, 31515488]; TROAP (IntAct/BioGRID) [PMID 32296183]; TSSK3 (IntAct/BioGRID) [PMID 21988832]; TUFT1 (IntAct/BioGRID) [PMID 27173435]; UBE2T (IntAct/BioGRID) [PMID 26186194, 28514442, 33961781]; USHBP1 (IntAct/BioGRID) [PMID 32296183]; USP2 (IntAct/BioGRID) [PMID 32296183]; USP54 (IntAct/BioGRID) [PMID 32296183]; VPS50 (IntAct/BioGRID) [PMID 27173435]; VPS51 (IntAct/BioGRID) [PMID 27173435]; VPS53 (IntAct/BioGRID) [PMID 27173435]; WASHC1 (BioGRID) [PMID 32296183]; WFS1 (IntAct) [PMID 32814053]; YEATS4 (IntAct/BioGRID) [PMID 27173435]; YTHDF1 (IntAct/BioGRID) [PMID 32296183]; ZIC1 (IntAct/BioGRID) [PMID 32296183].
OIP5 interacts with ZMAT1 (BioGRID) [PMID 32296183]; ZNF417 (IntAct/BioGRID) [PMID 32296183]; ZNF655 (IntAct/BioGRID) [PMID 32296183].
OIP5 is in a complex with MIS18A (IntAct/CORUM) [PMID 14681455, 17199038, 25202874]; MIS18BP1 (IntAct/CORUM) [PMID 14681455, 17199038, 25202874].